epoxide hydrolase activity (GO:0004301)
Homo sapiens, miEAA, GO Annotations indirect mature

microRNAs (48):
hsa-miR-5683, hsa-miR-3117-5p, hsa-miR-6873-3p, hsa-miR-7110-3p, hsa-miR-5000-3p, hsa-miR-4743-3p, hsa-miR-4753-3p, hsa-miR-6809-3p, hsa-miR-1197, hsa-miR-26b-5p, hsa-miR-4287, hsa-let-7b-5p, hsa-miR-4778-5p, hsa-miR-29a-3p, hsa-miR-4436a, hsa-miR-4768-5p, hsa-miR-7113-3p, hsa-miR-6833-3p, hsa-miR-1306-5p, hsa-miR-6871-3p, hsa-miR-660-3p, hsa-miR-4469, hsa-miR-6756-3p, hsa-miR-600, hsa-miR-942-5p,
hsa-miR-4685-3p, hsa-miR-6888-3p, hsa-miR-193b-3p, hsa-let-7c-5p, hsa-miR-130b-5p, hsa-miR-29b-3p, hsa-miR-186-5p, hsa-miR-5088-3p, hsa-miR-3127-3p, hsa-miR-6817-3p, hsa-miR-6845-3p, hsa-miR-4700-3p, hsa-miR-2116-5p, hsa-miR-6741-3p, hsa-miR-26b-3p, hsa-let-7a-5p, hsa-miR-6867-3p, hsa-miR-124-3p, hsa-miR-1470, hsa-miR-4667-3p, hsa-miR-5682, hsa-miR-125b-5p, hsa-miR-29c-3p
